EPHA7
Homo sapiens, miEAA, miRTarBase mature

microRNAs (19):
hsa-miR-93-5p, hsa-miR-125b-5p, hsa-miR-200a-3p, hsa-miR-3934-3p, hsa-miR-615-3p, hsa-miR-10b-3p, hsa-miR-577, hsa-miR-4775, hsa-miR-4330, hsa-miR-4760-5p, hsa-miR-548c-3p, hsa-miR-590-3p, hsa-miR-331-3p, hsa-miR-196a-5p, hsa-miR-455-3p, hsa-miR-6757-3p, hsa-miR-141-3p, hsa-miR-92a-3p, hsa-miR-8061
